Relations of Homo sapiens IFIT3 in MSigDB transcription factor motif sets, through Pathway Commons

IFIT3 has its expression controlled by IRF8; STAT1; STAT2.